lysine degradation pathway
Rattus norvegicus, Rat Genome Database Pathway Ontology annotations

Those metabolic reactions involved in the degradation of lysine. In mammals, lysine is metabolized to acetyl-CoA. A derivative of lysine, allysine, is used in the production of elastin and collagen.

Identifier: PW:0000073
Parent terms: is a amino acid metabolic pathway (KEGG)
Evidence codes: IEA electronic annotation; ISO sequence orthology

Genes annotated directly: IEA from KEGG (39):
- Nsd1 (nuclear receptor binding SET domain protein 1)
- Suv39h2 (SUV39H2 histone lysine methyltransferase)
- Nsd2 (nuclear receptor binding SET domain protein 2)
- Kmt5al3 (lysine methyltransferase 5A like 3)
- Kmt2e (lysine methyltransferase 2E)
- Setd7 (SET domain containing 7, histone lysine methyltransferase)
- Kmt5a (lysine methyltransferase 5A)
- Acat2 (acetyl-CoA acetyltransferase 2)
- Tmlhe (trimethyllysine hydroxylase, epsilon)
- Colgalt2 (collagen beta(1-O)galactosyltransferase 2)
- Kmt5al2 (lysine methyltransferase 5A like 2)
- Kmt5b (lysine methyltransferase 5B)
- Aldh1a7 (aldehyde dehydrogenase family 1, subfamily A7)
- Ehmt2 (euchromatic histone lysine methyltransferase 2)
- Colgalt1 (collagen beta(1-O)galactosyltransferase 1)
- Aldh3a2 (aldehyde dehydrogenase 3 family, member A2)
- Ogdh (oxoglutarate dehydrogenase)
- Bbox1 (gamma-butyrobetaine hydroxylase 1)
- Aldh1a1 (aldehyde dehydrogenase 1 family, member A1)
- Plod2 (procollagen lysine, 2-oxoglutarate 5-dioxygenase 2)
- Ogdhl (oxoglutarate dehydrogenase L)
- Dot1l (DOT1 like histone lysine methyltransferase)
- Plod3 (procollagen-lysine, 2-oxoglutarate 5-dioxygenase 3)
- Hadha (hydroxyacyl-CoA dehydrogenase trifunctional multienzyme complex subunit alpha)
- Aldh2 (aldehyde dehydrogenase 2 family member)
- Setd2 (SET domain containing 2, histone lysine methyltransferase)
- Aldh1b1 (aldehyde dehydrogenase 1 family, member B1)
- Setdb1 (SET domain bifurcated histone lysine methyltransferase 1)
- Setmar (SET and mariner transposase domain methyltransferase)
- Ehmt1 (euchromatic histone lysine methyltransferase 1)
- Plod1 (procollagen-lysine, 2-oxoglutarate 5-dioxygenase 1)
- Aldh9a1 (aldehyde dehydrogenase 9 family, member A1)
- Ash1l (ASH1 like histone lysine methyltransferase)
- Suv39h1 (SUV39H1 histone lysine methyltransferase)
- Kmt5c (lysine methyltransferase 5C)
- Kmt2d (lysine methyltransferase 2D)
- Arxes1 (adipocyte-related X-chromosome expressed sequence 1)
- Nsd3 (nuclear receptor binding SET domain protein 3)
- Ehhadh (enoyl-CoA hydratase and 3-hydroxyacyl CoA dehydrogenase)

Genes annotated directly: IEA from KEGG; ISO from SMPDB (9):
Gcdh, Echs1, Aass, Acat1, Pipox, Aadat, Hadh, Dlst, Aldh7a1

Genes annotated directly: ISO from SMPDB (4):
Dhtkd1, Dld, Slc25a2, Slc7a2
